# ZNF621 (zinc finger protein 621)

Organism: Homo sapiens
Source: ChEA3 tissue library, adipose
Content: genes co-expressed with the factor in samples of this tissue

Co-expressed genes (300):
XRN1, SCAF11, ELK4, BLTP1, ATF7IP, AKAP11, NR2C2, ZNF292, ATG2B, ALPK1, ZNF587, MKLN1, NSD3, MED13L, BRWD3, N4BP2L2, PIKFYVE, CLASP2, MON2, KANSL1L, B4GALNT2, MDM4, TEAD1, ZNF264, CAPS2,
ZKSCAN8, ZNF736, ICE1, BRAF, FRYL, BICRAL, TRMT10B, LYST, RIF1, PHC3, UBR5, ZBTB44, CH17-472G23.4, DDHD1, INO80D, PLEKHA5, CRYBG3, FMO5, SMG1, VPS13C, NRDE2, DICER1, TUT4, CHD9, MAML2,
SETX, DGKH, SMARCA2, STARD9, NBPF19, VPS13A, CCDC186, CEP162, TASOR, PFN1P2, CFLAR, ARHGAP21, BRWD1, SP1, PCM1, ZNF841, LATS1, DDX6, PRDM5, SASH1, SECISBP2, CTD-2245F17.3, ZNF280D, BDP1, ZNF507,
ASH1L, ITSN2, NF1, ZNF780A, EFHC1, SNTB2, TNRC6A, DOCK1, GOLGB1, SENP6, MAP3K2, SETD7, ANGEL2, NPIPB4, USF3, ZNF655, TANC1, KIDINS220, UTRN, MCM9, ZBTB37, AVL9, ZSCAN30, ZNF611, TTC3,
ZNF708, AL354822.1, QSER1, SYNJ1, PLEKHM3, USP31, KDM4C, ZNF471, HERC1, CFAP69, UBN2, RELCH, AHCTF1, NFAT5, CDC42BPA, SH3D19, RBMS3, EP400P1, VPS13D, ARHGAP29, TACC1, GOLGA4, ZNF441, PHF3, USP34,
SLK, TRDMT1, KMT2C, NPAT, MPV17L, SLC30A4, ZNF776, LPP, WDFY2, SPG11, AGO3, ZNF780B, MLH3, FGD4, ESYT2, DIAPH2, KDM3B, MCC, WNK1, ZNF347, CHD6, ABCA9, ZC3H11A, RALGAPB, TEP1,
GIGYF2, KDM7A, ZNF429, GIT2, ZNF431, STRN, ZNF141, ELF2, EFCAB13, PUS7L, SHPRH, ZNF704, PPP1R12B, TOGARAM1, DENND11, STAG3, MARCHF6, AFF1, MYSM1, INPP4A, ZDHHC21, BMPR2, ASXL2, GCC2, TPR,
GAB1, HELZ, EXOC6B, SPAG9, ZFC3H1, CEP126, MRTFB, SGK3, KRIT1, GPR155, PPIP5K2, POU2F1, ZNF451, PDE4DIP, KDM5A, YTHDC2, ZNF33A, DMD, BAZ2B, ZNF107, SYNRG, ABCA10, TCEANC2, DDR2, RSF1,
GON4L, ZNF417, PLCB1, MYCBP2, HIPK3, LARP4B, SMAD4, PBRM1, TMED8, TIGD1, SCAI, FAM106A, USP45, CEP135, ABCA6, DPP8, CDK13, TFDP2, SMAD2, DZIP3, ZFP14, XIAP, ZNF236, ZBTB34, RNF213,
NFX1, ATXN1, HECTD4, KMT2A, RABGAP1L, SMC5, CSPP1, DOCK4, ARHGEF12, PEAK1, TRAF6, LRP6, PROX2, STAG1, ERVW-1, SLFN12L, OGA, ZMYM6, ZNF160, EEA1, AKAP9, NIPBL, KLHL24, TTC21B, WDR27,
TRAPPC3L, SOX5, POLK, ATAD2B, BOD1L1, CNTRL, IQGAP1, BRD10, ADGB, TCF4, NBPF14, TMEM106B, DNM3, PCNX1, FIGN, ATRX, FOXJ3, UVSSA, RBM28, PIAS1, ZNF354C, SPEF2, CPLANE1, CCDC149, NBPF10,
KIF1B, NCBP3, ZNF623, ZNF667, LRIG2, PCDHB13, ERICH1, CYP2R1, DGKE, GALR1, ALMS1, THUMPD1, PIK3C2A, CARINH, CEP290, LHFPL5, SAMD8, NCOA1, THSD7A, ALG13, CLOCK, SEC24B, HYCC2, TRIP12, ZFYVE26
